Phenotype: slow vegetative cell growth
Species: Schizosaccharomyces pombe
Database: PomBase single-locus phenotype annotations
Description: A cellular process phenotype in which cells elongate more slowly than normal in the vegetative growth phase of the life cycle.
Identifier: FYPO:0006821
Parent terms: is a abnormal cell growth rate
Child terms with annotated genes: viable small vegetative cell with slow cell growth (2)

Genes whose perturbation gives this phenotype (6):
- red1 (protein Red1): red1delta (deletion, microscopy) PMID:32012158
- mid2 (septin ring organizing protein): mid2+ (wild_type, Overexpression, microscopy) PMID:12668659
- sds23 (protein sds23): sds23delta (deletion, cell growth assay) PMID:8978689
- mmi1 (YTH family RNA-binding protein Mmi1): mmi1-Y466A (amino_acid_mutation, Not assayed or wild type, cell growth assay) PMID:32546512
- cdk9 (P-TEFb-associated cyclin-dependent protein kinase Cdk9): cdk9deltaC (partial_amino_acid_deletion, Not assayed or wild type, cell growth assay) PMID:22508988
- caa1 (aspartate aminotransferase): caa1-1 (partial_amino_acid_deletion, Not assayed or wild type, cell growth assay) PMID:31641022

Further genes annotated to more specific terms (2):
lac1, gls1
